Pathway: BIOCARTA_NOS1_PATHWAY
Species: Rattus norvegicus
Database: MSigDB C2, Enrichment Map gene sets
Note: members projected from human orthologs

Genes (16):
- Grin2a (glutamate ionotropic receptor NMDA type subunit 2A)
- Ppp3cc (protein phosphatase 3 catalytic subunit gamma)
- Grin2d (glutamate ionotropic receptor NMDA type subunit 2D)
- Ppp3cb (protein phosphatase 3 catalytic subunit beta)
- Prkacb (protein kinase cAMP-activated catalytic subunit beta)
- Grin2b (glutamate ionotropic receptor NMDA type subunit 2B)
- Grin2c (glutamate ionotropic receptor NMDA type subunit 2C)
- Prkcb (protein kinase C, beta)
- Prkar2a (protein kinase cAMP-dependent type II regulatory subunit alpha)
- Prkca (protein kinase C, alpha)
- Prkar1b (protein kinase cAMP-dependent type I regulatory subunit beta)
- Dlg4 (discs large MAGUK scaffold protein 4)
- Prkar2b (protein kinase cAMP-dependent type II regulatory subunit beta)
- Ppp3ca (protein phosphatase 3 catalytic subunit alpha)
- Grin1 (glutamate ionotropic receptor NMDA type subunit 1)
- Nos1 (nitric oxide synthase 1)
